progressive myoclonus epilepsy 4
Homo sapiens, DISEASES (Jensen lab), knowledge channel; confidence from 1 to 5

A progressive myoclonus epilepsy characterized by progressive myoclonic epilepsy often associated with renal failure that has material basis in homozygous or compound heterozygous of mutation in the SCARB2 gene on chromosome 4q21.1.

Identifier: DOID:0111444
Synonyms: action myoclonus-renal failure syndrome; AMRF; EPM4; myoclonus nephropathy syndrome; myoclonus-nephropathy syndromes; progressive myoclonic epilepsy 4
Parent terms: is a autosomal recessive disease; is a kidney failure; is a progressive myoclonus epilepsy

Genes annotated directly (1):
- SCARB2 (scavenger receptor class B member 2): confidence 5, MedlinePlus
